# DNA strand invasion

Organism: Danio rerio
Source: Gene Ontology annotations
Aspect: biological process
Evidence codes: IBA biological aspect of ancestor

The process in which the nucleoprotein complex (composed of the broken single-strand DNA and the recombinase) searches and identifies a region of homology in intact duplex DNA. The broken single-strand DNA displaces the like strand and forms Watson-Crick base pairs with its complement, forming a duplex in which each strand is from one of the two recombining DNA molecules.

Genes annotated directly (1):
- rad51d (RAD51 paralog D): involved in, IBA

Identifier: GO:0042148
Synonyms: Rad51-mediated strand invasion; strand invasion
Parent terms: is a DNA metabolic process; part of DNA recombination
